# insulin receptor recycling

Organism: Gallus gallus
Source: Gene Ontology annotations
Aspect: biological process
Evidence codes: IEA electronic annotation

The process that results in the return of an insulin receptor to an active state at the plasma membrane. An active state is when the receptor is ready to receive an insulin signal. Internalized insulin receptors can be recycled to the plasma membrane or sorted to lysosomes for protein degradation.

Genes annotated directly (3):
- PTPN1 (protein tyrosine phosphatase non-receptor type 1): involved in, IEA
- SORL1 (sortilin related receptor 1): involved in, IEA
- CTSD (cathepsin D): involved in, IEA

Identifier: GO:0038020
Parent terms: is a receptor recycling; part of positive regulation of insulin receptor signaling pathway
